# Highly expressed in Fibroblast pulmonary artery

Organism: Homo sapiens
Source: miEAA, Cellular miRNAome Highly expressed mature

microRNAs (13):
- hsa-let-7a-5p
- hsa-let-7f-5p
- hsa-miR-100-5p
- hsa-miR-125a-5p
- hsa-miR-127-3p
- hsa-miR-181a-5p
- hsa-miR-191-5p
- hsa-miR-22-3p
- hsa-miR-222-3p
- hsa-miR-30a-5p
- hsa-miR-423-3p
- hsa-miR-92a-3p
- hsa-miR-99b-5p
